Organism: Rattus norvegicus
Source: Rat Genome Database disease ontology annotations
Evidence codes: ISO sequence orthology

Genes annotated directly (1):
- Hmgcs1 (3-hydroxy-3-methylglutaryl-CoA synthase 1): ISO from OMIM; ISO from ClinVar PMID:25741868

Disease: congenital myopathy 28
A congenital myopathy characterized by exercise intolerance and early fatigue that has material basis in homozygous or compound heterozygous mutation in the 3-hydroxy-3-methylglutaryl-CoA synthase 1 gene on chromosome 5p12.
Identifier: DOID:0061259
Synonyms: congenital myopathy 28 with rigid spine
Parent terms: is a autosomal recessive disease; is a congenital myopathy
